GO term: ornithine metabolic process
Species: Dictyostelium discoideum
Database: Gene Ontology annotations
Description: The chemical reactions and pathways involving ornithine, an amino acid only rarely found in proteins, but which is important in living organisms as an intermediate in the reactions of the urea cycle and in arginine biosynthesis.
Identifier: GO:0006591
Synonyms: ornithine metabolism
Parent terms: is a non-proteinogenic amino acid metabolic process
Child terms with annotated genes: L-ornithine biosynthetic process (2)
Aspect: biological process
Evidence codes: IC inferred by curator

Genes annotated directly (1):
- oatA (ornithine 5-aminotransferase): acts upstream of or within, IC

Further genes annotated to more specific terms (2):
- argE (acetylornithine deacetylase)
- argJ (N-acetylglutamate synthetase)
